microRNA set: mir-148
Species: Rattus norvegicus
Database: miEAA, miRBase Family precursor

microRNAs (3):
rno-mir-148a, rno-mir-148b, rno-mir-152
